microRNA set: phosphatidylinositol phosphate biosynthetic process (GO:0046854)
Species: Homo sapiens
Database: miEAA, GO Annotations indirect mature

microRNAs (807):
hsa-let-7a-5p, hsa-let-7b-5p, hsa-let-7c-3p, hsa-let-7c-5p, hsa-let-7d-5p, hsa-let-7e-5p, hsa-let-7f-5p, hsa-let-7g-5p, hsa-let-7i-5p, hsa-miR-1-3p, hsa-miR-100-5p, hsa-miR-101-3p, hsa-miR-103a-3p, hsa-miR-106a-5p, hsa-miR-106b-5p, hsa-miR-107, hsa-miR-10a-5p, hsa-miR-10b-5p, hsa-miR-1193, hsa-miR-1197, hsa-miR-1202, hsa-miR-1207-3p, hsa-miR-1207-5p, hsa-miR-1208, hsa-miR-122-5p,
hsa-miR-1224-3p, hsa-miR-1224-5p, hsa-miR-1228-3p, hsa-miR-1233-5p, hsa-miR-124-3p, hsa-miR-1245b-5p, hsa-miR-1247-3p, hsa-miR-1248, hsa-miR-1249-5p, hsa-miR-1255b-2-3p, hsa-miR-1256, hsa-miR-125a-3p, hsa-miR-125a-5p, hsa-miR-125b-5p, hsa-miR-126-3p, hsa-miR-126-5p, hsa-miR-1260a, hsa-miR-1260b, hsa-miR-1262, hsa-miR-1264, hsa-miR-127-3p, hsa-miR-1273h-3p, hsa-miR-1273h-5p, hsa-miR-1277-5p, hsa-miR-128-3p,
hsa-miR-1285-3p, hsa-miR-1289, hsa-miR-129-5p, hsa-miR-1292-5p, hsa-miR-1295b-5p, hsa-miR-1296-3p, hsa-miR-1297, hsa-miR-1304-3p, hsa-miR-1304-5p, hsa-miR-1307-3p, hsa-miR-130b-3p, hsa-miR-130b-5p, hsa-miR-132-3p, hsa-miR-1321, hsa-miR-1323, hsa-miR-1324, hsa-miR-133a-3p, hsa-miR-133b, hsa-miR-134-5p, hsa-miR-1343-3p, hsa-miR-136-5p, hsa-miR-138-1-3p, hsa-miR-139-5p, hsa-miR-141-5p, hsa-miR-142-3p,
hsa-miR-142-5p, hsa-miR-143-3p, hsa-miR-143-5p, hsa-miR-145-5p, hsa-miR-1468-3p, hsa-miR-1470, hsa-miR-148b-3p, hsa-miR-149-3p, hsa-miR-149-5p, hsa-miR-150-5p, hsa-miR-152-3p, hsa-miR-152-5p, hsa-miR-154-5p, hsa-miR-155-5p, hsa-miR-15a-5p, hsa-miR-15b-5p, hsa-miR-16-5p, hsa-miR-17-3p, hsa-miR-17-5p, hsa-miR-181a-5p, hsa-miR-183-5p, hsa-miR-185-5p, hsa-miR-186-3p, hsa-miR-186-5p, hsa-miR-188-3p,
hsa-miR-18a-3p, hsa-miR-18a-5p, hsa-miR-1909-3p, hsa-miR-190a-3p, hsa-miR-191-5p, hsa-miR-1912-3p, hsa-miR-1913, hsa-miR-1914-3p, hsa-miR-1915-3p, hsa-miR-192-5p, hsa-miR-193a-5p, hsa-miR-193b-3p, hsa-miR-193b-5p, hsa-miR-194-3p, hsa-miR-194-5p, hsa-miR-195-5p, hsa-miR-196a-3p, hsa-miR-196b-5p, hsa-miR-199a-3p, hsa-miR-19a-3p, hsa-miR-19a-5p, hsa-miR-19b-1-5p, hsa-miR-19b-2-5p, hsa-miR-19b-3p, hsa-miR-203a-3p,
hsa-miR-203b-3p, hsa-miR-204-5p, hsa-miR-2052, hsa-miR-208a-5p, hsa-miR-208b-5p, hsa-miR-20a-5p, hsa-miR-20b-3p, hsa-miR-20b-5p, hsa-miR-21-5p, hsa-miR-211-5p, hsa-miR-2113, hsa-miR-2117, hsa-miR-212-5p, hsa-miR-214-3p, hsa-miR-214-5p, hsa-miR-215-5p, hsa-miR-216b-5p, hsa-miR-218-1-3p, hsa-miR-218-5p, hsa-miR-22-3p, hsa-miR-221-3p, hsa-miR-222-3p, hsa-miR-2276-3p, hsa-miR-2355-5p, hsa-miR-2392,
hsa-miR-23a-3p, hsa-miR-23b-3p, hsa-miR-24-3p, hsa-miR-2467-3p, hsa-miR-26a-5p, hsa-miR-26b-5p, hsa-miR-27a-3p, hsa-miR-27b-3p, hsa-miR-296-3p, hsa-miR-29a-3p, hsa-miR-29b-1-5p, hsa-miR-29b-2-5p, hsa-miR-29b-3p, hsa-miR-29c-3p, hsa-miR-301a-3p, hsa-miR-301a-5p, hsa-miR-301b-5p, hsa-miR-302a-3p, hsa-miR-302a-5p, hsa-miR-302b-3p, hsa-miR-302c-3p, hsa-miR-302d-3p, hsa-miR-302e, hsa-miR-3065-5p, hsa-miR-3074-3p,
hsa-miR-30a-3p, hsa-miR-30a-5p, hsa-miR-30b-3p, hsa-miR-30b-5p, hsa-miR-30c-1-3p, hsa-miR-30c-2-3p, hsa-miR-30c-5p, hsa-miR-30d-3p, hsa-miR-30d-5p, hsa-miR-30e-3p, hsa-miR-30e-5p, hsa-miR-31-5p, hsa-miR-3115, hsa-miR-3118, hsa-miR-3122, hsa-miR-3124-3p, hsa-miR-3125, hsa-miR-3127-3p, hsa-miR-3130-5p, hsa-miR-3135b, hsa-miR-3136-5p, hsa-miR-3137, hsa-miR-3140-3p, hsa-miR-3142, hsa-miR-3147,
hsa-miR-3148, hsa-miR-3149, hsa-miR-3153, hsa-miR-3156-3p, hsa-miR-3163, hsa-miR-3166, hsa-miR-3169, hsa-miR-3170, hsa-miR-3179, hsa-miR-3182, hsa-miR-3184-3p, hsa-miR-3187-3p, hsa-miR-3187-5p, hsa-miR-3189-3p, hsa-miR-3198, hsa-miR-32-5p, hsa-miR-3202, hsa-miR-323a-3p, hsa-miR-324-3p, hsa-miR-328-5p, hsa-miR-329-3p, hsa-miR-330-3p, hsa-miR-330-5p, hsa-miR-331-3p, hsa-miR-335-3p,
hsa-miR-335-5p, hsa-miR-338-5p, hsa-miR-33a-3p, hsa-miR-33a-5p, hsa-miR-33b-5p, hsa-miR-340-5p, hsa-miR-342-5p, hsa-miR-346, hsa-miR-34a-5p, hsa-miR-3609, hsa-miR-361-3p, hsa-miR-361-5p, hsa-miR-3612, hsa-miR-3613-3p, hsa-miR-3616-3p, hsa-miR-3618, hsa-miR-3619-5p, hsa-miR-362-3p, hsa-miR-3652, hsa-miR-3655, hsa-miR-3658, hsa-miR-3659, hsa-miR-3660, hsa-miR-3663-5p, hsa-miR-3665,
hsa-miR-3667-3p, hsa-miR-367-5p, hsa-miR-3671, hsa-miR-3672, hsa-miR-3674, hsa-miR-3675-5p, hsa-miR-3677-5p, hsa-miR-3678-3p, hsa-miR-3679-3p, hsa-miR-3686, hsa-miR-3689a-3p, hsa-miR-3689a-5p, hsa-miR-3689b-3p, hsa-miR-3689b-5p, hsa-miR-3689c, hsa-miR-3689d, hsa-miR-3689e, hsa-miR-3689f, hsa-miR-3714, hsa-miR-372-3p, hsa-miR-373-3p, hsa-miR-374a-5p, hsa-miR-374b-3p, hsa-miR-374b-5p, hsa-miR-375-3p,
hsa-miR-376a-3p, hsa-miR-378a-5p, hsa-miR-378g, hsa-miR-379-3p, hsa-miR-380-3p, hsa-miR-3910, hsa-miR-3911, hsa-miR-3913-5p, hsa-miR-3914, hsa-miR-3916, hsa-miR-3919, hsa-miR-3924, hsa-miR-3925-3p, hsa-miR-3927-3p, hsa-miR-3934-5p, hsa-miR-3936, hsa-miR-3941, hsa-miR-3942-3p, hsa-miR-3972, hsa-miR-3973, hsa-miR-3978, hsa-miR-409-3p, hsa-miR-410-3p, hsa-miR-411-3p, hsa-miR-411-5p,
hsa-miR-422a, hsa-miR-424-5p, hsa-miR-4255, hsa-miR-4261, hsa-miR-4266, hsa-miR-4267, hsa-miR-4270, hsa-miR-4274, hsa-miR-4276, hsa-miR-4277, hsa-miR-4281, hsa-miR-4282, hsa-miR-4284, hsa-miR-4286, hsa-miR-4292, hsa-miR-4294, hsa-miR-4297, hsa-miR-4302, hsa-miR-4303, hsa-miR-4306, hsa-miR-4308, hsa-miR-4309, hsa-miR-431-5p, hsa-miR-4311, hsa-miR-4313,
hsa-miR-4314, hsa-miR-4317, hsa-miR-432-5p, hsa-miR-4325, hsa-miR-433-3p, hsa-miR-4418, hsa-miR-4421, hsa-miR-4422, hsa-miR-4423-3p, hsa-miR-4423-5p, hsa-miR-4424, hsa-miR-4425, hsa-miR-4426, hsa-miR-4428, hsa-miR-4430, hsa-miR-4435, hsa-miR-4436b-3p, hsa-miR-4437, hsa-miR-4438, hsa-miR-4439, hsa-miR-4441, hsa-miR-4443, hsa-miR-4446-3p, hsa-miR-4446-5p, hsa-miR-4458,
hsa-miR-4465, hsa-miR-4469, hsa-miR-4473, hsa-miR-4474-3p, hsa-miR-4476, hsa-miR-4477a, hsa-miR-448, hsa-miR-4481, hsa-miR-4482-5p, hsa-miR-4485-5p, hsa-miR-4489, hsa-miR-4492, hsa-miR-4495, hsa-miR-4496, hsa-miR-4498, hsa-miR-4500, hsa-miR-4503, hsa-miR-4504, hsa-miR-450a-1-3p, hsa-miR-450b-3p, hsa-miR-4510, hsa-miR-4513, hsa-miR-4519, hsa-miR-4524a-3p, hsa-miR-4524a-5p,
hsa-miR-4524b-5p, hsa-miR-4526, hsa-miR-4534, hsa-miR-4540, hsa-miR-455-5p, hsa-miR-4632-5p, hsa-miR-4635, hsa-miR-4638-5p, hsa-miR-4643, hsa-miR-4644, hsa-miR-4647, hsa-miR-4648, hsa-miR-4650-5p, hsa-miR-4651, hsa-miR-4659a-3p, hsa-miR-4659b-3p, hsa-miR-466, hsa-miR-4662b, hsa-miR-4664-5p, hsa-miR-4666a-3p, hsa-miR-4667-3p, hsa-miR-4667-5p, hsa-miR-4668-3p, hsa-miR-4674, hsa-miR-4676-5p,
hsa-miR-4679, hsa-miR-4682, hsa-miR-4684-3p, hsa-miR-4687-3p, hsa-miR-4690-5p, hsa-miR-4691-5p, hsa-miR-4694-5p, hsa-miR-4695-5p, hsa-miR-4699-5p, hsa-miR-4700-5p, hsa-miR-4701-3p, hsa-miR-4701-5p, hsa-miR-4709-3p, hsa-miR-4709-5p, hsa-miR-4715-3p, hsa-miR-4716-5p, hsa-miR-4724-5p, hsa-miR-4726-3p, hsa-miR-4728-5p, hsa-miR-4731-5p, hsa-miR-4735-5p, hsa-miR-4738-5p, hsa-miR-4739, hsa-miR-4740-5p, hsa-miR-4745-5p,
hsa-miR-4751, hsa-miR-4753-3p, hsa-miR-4755-3p, hsa-miR-4755-5p, hsa-miR-4756-3p, hsa-miR-4756-5p, hsa-miR-4762-5p, hsa-miR-4763-3p, hsa-miR-4763-5p, hsa-miR-4765, hsa-miR-4772-3p, hsa-miR-4775, hsa-miR-4778-3p, hsa-miR-4778-5p, hsa-miR-4779, hsa-miR-4781-3p, hsa-miR-4789-3p, hsa-miR-4789-5p, hsa-miR-4793-3p, hsa-miR-4793-5p, hsa-miR-4795-3p, hsa-miR-4796-3p, hsa-miR-4797-5p, hsa-miR-4799-5p, hsa-miR-4802-5p,
hsa-miR-483-3p, hsa-miR-484, hsa-miR-486-3p, hsa-miR-486-5p, hsa-miR-487a-3p, hsa-miR-488-3p, hsa-miR-490-5p, hsa-miR-493-5p, hsa-miR-497-5p, hsa-miR-498-5p, hsa-miR-5001-5p, hsa-miR-5004-5p, hsa-miR-5006-3p, hsa-miR-5006-5p, hsa-miR-5007-5p, hsa-miR-500b-3p, hsa-miR-501-3p, hsa-miR-5011-5p, hsa-miR-502-3p, hsa-miR-502-5p, hsa-miR-503-3p, hsa-miR-503-5p, hsa-miR-504-3p, hsa-miR-505-3p, hsa-miR-506-3p,
hsa-miR-508-3p, hsa-miR-5087, hsa-miR-5089-5p, hsa-miR-509-3-5p, hsa-miR-509-5p, hsa-miR-5091, hsa-miR-510-3p, hsa-miR-511-3p, hsa-miR-512-3p, hsa-miR-5189-5p, hsa-miR-518a-5p, hsa-miR-5192, hsa-miR-5194, hsa-miR-519a-3p, hsa-miR-519b-3p, hsa-miR-519c-3p, hsa-miR-519d-3p, hsa-miR-520a-3p, hsa-miR-520b-3p, hsa-miR-520c-3p, hsa-miR-520d-3p, hsa-miR-520d-5p, hsa-miR-520e-3p, hsa-miR-520f-3p, hsa-miR-520g-3p,
hsa-miR-520h, hsa-miR-524-5p, hsa-miR-526b-3p, hsa-miR-527, hsa-miR-539-5p, hsa-miR-542-3p, hsa-miR-543, hsa-miR-545-5p, hsa-miR-548a-3p, hsa-miR-548a-5p, hsa-miR-548aa, hsa-miR-548ab, hsa-miR-548ac, hsa-miR-548ad-5p, hsa-miR-548ae-3p, hsa-miR-548ae-5p, hsa-miR-548ah-3p, hsa-miR-548ah-5p, hsa-miR-548aj-3p, hsa-miR-548aj-5p, hsa-miR-548ak, hsa-miR-548am-3p, hsa-miR-548am-5p, hsa-miR-548ap-3p, hsa-miR-548ap-5p,
hsa-miR-548aq-3p, hsa-miR-548aq-5p, hsa-miR-548ar-3p, hsa-miR-548ar-5p, hsa-miR-548as-3p, hsa-miR-548as-5p, hsa-miR-548at-3p, hsa-miR-548au-5p, hsa-miR-548aw, hsa-miR-548ay-3p, hsa-miR-548ay-5p, hsa-miR-548az-3p, hsa-miR-548az-5p, hsa-miR-548b-5p, hsa-miR-548bb-3p, hsa-miR-548bb-5p, hsa-miR-548c-5p, hsa-miR-548d-3p, hsa-miR-548d-5p, hsa-miR-548e-3p, hsa-miR-548f-3p, hsa-miR-548f-5p, hsa-miR-548g-3p, hsa-miR-548g-5p, hsa-miR-548h-3p,
hsa-miR-548h-5p, hsa-miR-548i, hsa-miR-548j-3p, hsa-miR-548j-5p, hsa-miR-548l, hsa-miR-548n, hsa-miR-548o-3p, hsa-miR-548o-5p, hsa-miR-548s, hsa-miR-548t-3p, hsa-miR-548t-5p, hsa-miR-548w, hsa-miR-548x-3p, hsa-miR-548x-5p, hsa-miR-548y, hsa-miR-548z, hsa-miR-552-3p, hsa-miR-5579-5p, hsa-miR-5580-3p, hsa-miR-5580-5p, hsa-miR-5581-5p, hsa-miR-5582-3p, hsa-miR-5583-3p, hsa-miR-5584-5p, hsa-miR-5586-3p,
hsa-miR-5589-5p, hsa-miR-559, hsa-miR-5590-3p, hsa-miR-5591-3p, hsa-miR-561-5p, hsa-miR-564, hsa-miR-5681a, hsa-miR-5689, hsa-miR-5693, hsa-miR-5697, hsa-miR-5698, hsa-miR-5699-3p, hsa-miR-572, hsa-miR-575, hsa-miR-578, hsa-miR-588, hsa-miR-590-3p, hsa-miR-593-3p, hsa-miR-603, hsa-miR-605-5p, hsa-miR-607, hsa-miR-6070, hsa-miR-6073, hsa-miR-608, hsa-miR-6083,
hsa-miR-612, hsa-miR-6124, hsa-miR-6127, hsa-miR-6129, hsa-miR-6130, hsa-miR-6131, hsa-miR-6132, hsa-miR-6133, hsa-miR-615-3p, hsa-miR-615-5p, hsa-miR-6165, hsa-miR-619-5p, hsa-miR-637, hsa-miR-640, hsa-miR-642a-3p, hsa-miR-642b-3p, hsa-miR-646, hsa-miR-647, hsa-miR-648, hsa-miR-6499-3p, hsa-miR-650, hsa-miR-6501-5p, hsa-miR-6504-3p, hsa-miR-651-3p, hsa-miR-6510-3p,
hsa-miR-6510-5p, hsa-miR-6512-3p, hsa-miR-6513-5p, hsa-miR-6514-5p, hsa-miR-6515-5p, hsa-miR-652-5p, hsa-miR-659-3p, hsa-miR-660-3p, hsa-miR-661, hsa-miR-663b, hsa-miR-664b-5p, hsa-miR-665, hsa-miR-668-5p, hsa-miR-670-5p, hsa-miR-6715a-3p, hsa-miR-6719-3p, hsa-miR-6720-3p, hsa-miR-6720-5p, hsa-miR-6721-5p, hsa-miR-6722-3p, hsa-miR-6728-3p, hsa-miR-6730-3p, hsa-miR-6731-5p, hsa-miR-6732-5p, hsa-miR-6733-5p,
hsa-miR-6735-5p, hsa-miR-6736-5p, hsa-miR-6737-5p, hsa-miR-6738-5p, hsa-miR-6739-5p, hsa-miR-6741-3p, hsa-miR-6742-3p, hsa-miR-6742-5p, hsa-miR-6747-5p, hsa-miR-6749-3p, hsa-miR-6750-5p, hsa-miR-6752-3p, hsa-miR-6754-5p, hsa-miR-6755-3p, hsa-miR-6756-3p, hsa-miR-6756-5p, hsa-miR-6757-3p, hsa-miR-6758-5p, hsa-miR-6760-5p, hsa-miR-6764-5p, hsa-miR-6765-5p, hsa-miR-6766-5p, hsa-miR-6776-5p, hsa-miR-6777-3p, hsa-miR-6778-3p,
hsa-miR-6778-5p, hsa-miR-6779-5p, hsa-miR-6780a-3p, hsa-miR-6780a-5p, hsa-miR-6780b-3p, hsa-miR-6782-5p, hsa-miR-6783-3p, hsa-miR-6785-5p, hsa-miR-6787-3p, hsa-miR-6788-5p, hsa-miR-6790-3p, hsa-miR-6791-5p, hsa-miR-6792-3p, hsa-miR-6792-5p, hsa-miR-6797-5p, hsa-miR-6799-5p, hsa-miR-6802-3p, hsa-miR-6807-5p, hsa-miR-6809-3p, hsa-miR-6812-3p, hsa-miR-6812-5p, hsa-miR-6813-3p, hsa-miR-6815-3p, hsa-miR-6818-3p, hsa-miR-6819-5p,
hsa-miR-6821-3p, hsa-miR-6821-5p, hsa-miR-6822-5p, hsa-miR-6830-5p, hsa-miR-6831-5p, hsa-miR-6832-3p, hsa-miR-6832-5p, hsa-miR-6835-3p, hsa-miR-6835-5p, hsa-miR-6836-5p, hsa-miR-6838-3p, hsa-miR-6838-5p, hsa-miR-6840-3p, hsa-miR-6842-3p, hsa-miR-6843-3p, hsa-miR-6844, hsa-miR-6845-3p, hsa-miR-6846-5p, hsa-miR-6847-5p, hsa-miR-6848-3p, hsa-miR-6848-5p, hsa-miR-6849-3p, hsa-miR-6850-3p, hsa-miR-6851-5p, hsa-miR-6852-5p,
hsa-miR-6855-3p, hsa-miR-6855-5p, hsa-miR-6856-5p, hsa-miR-6857-3p, hsa-miR-6858-3p, hsa-miR-6859-5p, hsa-miR-6860, hsa-miR-6861-5p, hsa-miR-6864-3p, hsa-miR-6865-3p, hsa-miR-6871-5p, hsa-miR-6872-3p, hsa-miR-6873-5p, hsa-miR-6875-3p, hsa-miR-6876-5p, hsa-miR-6878-5p, hsa-miR-6879-5p, hsa-miR-6881-3p, hsa-miR-6883-5p, hsa-miR-6885-5p, hsa-miR-6886-3p, hsa-miR-6888-5p, hsa-miR-6890-3p, hsa-miR-6894-3p, hsa-miR-6894-5p,
hsa-miR-6895-3p, hsa-miR-7-5p, hsa-miR-7106-5p, hsa-miR-7108-5p, hsa-miR-7111-3p, hsa-miR-7151-3p, hsa-miR-7152-3p, hsa-miR-7154-3p, hsa-miR-7155-5p, hsa-miR-744-3p, hsa-miR-744-5p, hsa-miR-7515, hsa-miR-759, hsa-miR-761, hsa-miR-762, hsa-miR-765, hsa-miR-766-3p, hsa-miR-766-5p, hsa-miR-769-3p, hsa-miR-769-5p, hsa-miR-7703, hsa-miR-7704, hsa-miR-7705, hsa-miR-7843-5p, hsa-miR-7847-3p,
hsa-miR-7856-5p, hsa-miR-7974, hsa-miR-8060, hsa-miR-8062, hsa-miR-8064, hsa-miR-8068, hsa-miR-8070, hsa-miR-8077, hsa-miR-8082, hsa-miR-8085, hsa-miR-8089, hsa-miR-8485, hsa-miR-873-3p, hsa-miR-873-5p, hsa-miR-877-3p, hsa-miR-877-5p, hsa-miR-887-5p, hsa-miR-891a-3p, hsa-miR-9-5p, hsa-miR-924, hsa-miR-92a-1-5p, hsa-miR-92a-2-5p, hsa-miR-92a-3p, hsa-miR-92b-3p, hsa-miR-92b-5p,
hsa-miR-93-5p, hsa-miR-934, hsa-miR-938, hsa-miR-939-3p, hsa-miR-941, hsa-miR-95-5p, hsa-miR-98-5p
